PMC3564263-msb201265-s10.xls-Up-regulated-ARID5B
Homo sapiens, Enrichr library Rummagene signatures

Study: PMC3564263
Set type: gene sets mined from supplementary tables of open-access papers
Resource: https://rummagene.com/

Labelled up (29):
NR6A1, TRIM44, ELAVL2, CDK5RAP2, PMAIP1, HS6ST2, PDK1, ARMC9, NQO1, SH3RF1, CEP55, SBK1, KMT5C, RAF1, CNNM2, PLEKHG1, PFKP, ETV1, FZD5, LRRC2, RUNX1T1, ICAM1, TTN, ID2, INA,
SPRY4, HIRIP3, IQGAP2, NES
